CEBPE (Homo sapiens): relations recorded in curated interaction databases

CEBPE interacts with ADIPOQ (BIND) [PMID 15588942]; ALX4 (IntAct/BioGRID) [PMID 20211142]; ARPC4 (BIND) [PMID 15588942]; ATF3 (IntAct/BioGRID) [PMID 17042743, 23661758]; ATF4 (BIND/IntAct/BioGRID) [PMID 12805554, 17042743, 23661758]; ATF5 (IntAct/BioGRID) [PMID 23661758]; BATF (BIND/IntAct/BioGRID) [PMID 12805554, 23661758]; BATF2 (IntAct/BioGRID) [PMID 23661758]; BATF3 (BIND/IntAct/BioGRID/HPRD) [PMID 12805554, 23661758]; CCDC14 (BIND) [PMID 15588942]; CCL3L1 (IntAct) [PMID 33179750]; CCL3L3 (IntAct) [PMID 33179750]; CCT7 (IntAct/BioGRID) [PMID 21988832]; CEBPA (BIND/IntAct/BioGRID) [PMID 12571239, 12805554, 23661758]; CEBPB (BIND) [PMID 12805554]; CEBPD (BIND/HPRD) [PMID 12805554, 15588942]; CEBPG (BIND/IntAct/BioGRID) [PMID 12805554, 15588942, 23661758]; CLASP2 (BIND) [PMID 15588942]; COPS3 (BioGRID) [PMID 15588942]; CREB5 (BIND) [PMID 12805554]; CSNK1A1L (IntAct/BioGRID) [PMID 21988832]; CTDSPL (BIND) [PMID 15588942]; DDIT3 (BIND/IntAct/BioGRID/HPRD) [PMID 12805554, 15588942, 20211142, 23661758]; DENND4A (IntAct/BioGRID) [PMID 20211142]; DOCK1 (IntAct) [PMID 19118547].
CEBPE interacts with E2F1 (BIND/BioGRID/HPRD) [PMID 12947005]; EDA2R (IntAct/BioGRID) [PMID 21988832]; ELOB (IntAct/BioGRID) [PMID 20211142]; EPHA3 (BIND) [PMID 15588942]; FHIT (BIND) [PMID 15588942]; FOS (IntAct/BioGRID) [PMID 23661758]; FOSL1 (IntAct/BioGRID) [PMID 23661758]; FOXC1 (BioGRID) [PMID 34551306]; GAP43 (BIND) [PMID 15588942]; GATA1 (BIND/BioGRID/HPRD) [PMID 12202480]; GPR22 (IntAct/BioGRID) [PMID 21988832]; GTF2A1L (IntAct/BioGRID) [PMID 20211142]; HESX1 (BIND) [PMID 15588942]; HSP90AA1 (BioGRID) [PMID 22939624]; HSP90AB1 (IntAct) [PMID 22939624]; IL7 (IntAct/BioGRID) [PMID 21988832]; JUN (BIND/IntAct/BioGRID) [PMID 12805554, 23661758]; KCNAB1 (BIND) [PMID 15588942]; KDM2B (IntAct/BioGRID) [PMID 20211142]; LDOC1 (BIND/BioGRID/HPRD) [PMID 15588942]; LTF (BIND) [PMID 15588942]; MANF (BIND) [PMID 15588942]; MAPKAPK3 (BIND) [PMID 15588942]; MED16 (IntAct/BioGRID) [PMID 20211142]; MKRN2 (BIND) [PMID 15588942].
CEBPE interacts with MLH1 (BIND) [PMID 15588942]; MLLT6 (BIND/BioGRID/HPRD) [PMID 15588942]; MME (BIND) [PMID 15588942]; MYB (BioGRID/HPRD) [PMID 10233885]; NELFB (IntAct/BioGRID) [PMID 20211142]; NFATC2 (BioGRID) [PMID 27637333]; PIAS1 (BIND/BioGRID/HPRD) [PMID 15588942]; POPDC2 (BIND) [PMID 15588942]; POU2F1 (IntAct/BioGRID) [PMID 20211142]; PRG2 (BIND) [PMID 12202480]; PSAT1 (IntAct/BioGRID) [PMID 21988832]; PTPRG (BIND) [PMID 15588942]; PXK (BIND) [PMID 15588942]; RARB (BIND) [PMID 15588942]; RB1 (BIND/BioGRID/HPRD) [PMID 12947005]; RBMS3 (BIND) [PMID 15588942]; RBSN (BIND) [PMID 15588942]; RIGI (BioGRID) [PMID 32513696]; RPL23A (BIND) [PMID 15588942]; SCHIP1 (BIND) [PMID 15588942]; SHQ1 (BIND) [PMID 15588942]; SIPA1L1 (BIND/BioGRID/HPRD) [PMID 15588942]; SPI1 (BIND/HPRD) [PMID 12202480]; SSR3 (BIND) [PMID 15588942]; STAT6 (BioGRID) [PMID 15588942].
CEBPE interacts with TADA3 (BIND) [PMID 15588942]; TAF5L (IntAct/BioGRID) [PMID 20211142]; TBX2 (IntAct/BioGRID) [PMID 20211142]; TGFBR2 (BIND) [PMID 15588942]; TM4SF4 (BIND) [PMID 15588942]; TNFSF13B (IntAct) [PMID 33179750]; TOPBP1 (BIND) [PMID 15588942]; TREX1 (BIND) [PMID 15588942]; TRIB1 (BioGRID) [PMID 30254053]; UBE2I (BIND/BioGRID/HPRD) [PMID 15588942]; VHL (BIND) [PMID 15588942]; ZFP2 (IntAct/BioGRID) [PMID 20211142]; ZMYM2 (BIND/BioGRID/HPRD) [PMID 15588942]; ZNF384 (IntAct/BioGRID) [PMID 20211142].
CEBPE is in a complex with ATF3 (IntAct) [PMID 14681455, 23661758, 28186491, 32922364]; ATF4 (IntAct) [PMID 14681455, 23661758, 28186491, 28566324]; ATF5 (IntAct) [PMID 14681455, 23661758, 28186491]; BATF (IntAct) [PMID 14681455, 23661758, 28186491]; BATF2 (IntAct) [PMID 14681455, 23661758, 28186491]; BATF3 (IntAct) [PMID 14681455, 23661758, 28186491]; E2F1 (CORUM) [PMID 12947005]; RB1 (CORUM) [PMID 12947005].